Organism: Homo sapiens
Source: Alliance of Genome Resources disease annotations
Evidence codes: IAGP association of genotype and phenotype; IDA direct assay; IEP expression pattern

Associated genes (6):
- KDM4C (lysine demethylase 4C): implicated, IAGP PMID:19339270
- CCNG2 (cyclin G2): marker, IEP PMID:27982046
- CCNG1 (cyclin G1): marker, IEP PMID:27982046
- CYP1A1 (cytochrome P450 family 1 subfamily A member 1): implicated, IAGP PMID:16721740; IDA PMID:20846153
- GSTT1 (glutathione S-transferase theta 1): implicated, IAGP PMID:21133595
- GSTM1 (glutathione S-transferase mu 1): implicated, IAGP PMID:21133595; IAGP PMID:16721740; IDA PMID:20846153

Further genes annotated to more specific terms (67):
- ACOD1 (aconitate decarboxylase 1)
- ADA (adenosine deaminase)
- ADIPOQ (adiponectin, C1Q and collagen domain containing)
- BCL2 (BCL2 apoptosis regulator)
- BIRC2 (baculoviral IAP repeat containing 2)
- BRINP3 (BMP/retinoic acid inducible neural specific 3)
- CAV2 (caveolin 2)
- CCND1 (cyclin D1)
- CDC73 (cell division cycle 73)
- CDKN1A (cyclin dependent kinase inhibitor 1A)
- CDKN2A (cyclin dependent kinase inhibitor 2A)
- CTTN (cortactin)
- CYP2C19 (cytochrome P450 family 2 subfamily C member 19)
- CYP2C9 (cytochrome P450 family 2 subfamily C member 9)
- CYP2D6 (cytochrome P450 family 2 subfamily D member 6 (gene/pseudogene))
- DDR2 (discoidin domain receptor tyrosine kinase 2)
- DNMT3B (DNA methyltransferase 3 beta)
- ERBB2 (erb-b2 receptor tyrosine kinase 2)
- ERBB3 (erb-b2 receptor tyrosine kinase 3)
- ERBB4 (erb-b2 receptor tyrosine kinase 4)
- FANCB (FA complementation group B)
- FANCC (FA complementation group C)
- FANCF (FA complementation group F)
- FANCG (FA complementation group G)
- FANCI (FA complementation group I)
- FANCL (FA complementation group L)
- FANCM (FA complementation group M)
- FGFR4 (fibroblast growth factor receptor 4)
- FOS (Fos proto-oncogene, AP-1 transcription factor subunit)
- FOSB (FosB proto-oncogene, AP-1 transcription factor subunit)
- FOSL1 (FOS like 1, AP-1 transcription factor subunit)
- FOSL2 (FOS like 2, AP-1 transcription factor subunit)
- FUBP1 (far upstream element binding protein 1)
- GJA1 (gap junction protein alpha 1)
- HGF (hepatocyte growth factor)
- IFNG (interferon gamma)
- IL10 (interleukin 10)
- IL2 (interleukin 2)
- IL33 (interleukin 33)
- IL33R (interleukin 33 receptor)
- ING1 (inhibitor of growth family member 1)
- JAK3 (Janus kinase 3)
- JUN (Jun proto-oncogene, AP-1 transcription factor subunit)
- JUNB (JunB proto-oncogene, AP-1 transcription factor subunit)
- JUND (JunD proto-oncogene, AP-1 transcription factor subunit)
- MAP2K4 (mitogen-activated protein kinase kinase 4)
- MET (MET proto-oncogene, receptor tyrosine kinase)
- MIR155 (microRNA 155)
- MIR494 (microRNA 494)
- MMP9 (matrix metallopeptidase 9)
- MTUS1 (microtubule associated scaffold protein 1)
- NUF2 (NUF2 component of NDC80 kinetochore complex)
- OGG1 (8-oxoguanine DNA glycosylase)
- PTPN13 (protein tyrosine phosphatase non-receptor type 13)
- SERPINE1 (serpin family E member 1)
- SLC1A5 (solute carrier family 1 member 5)
- SLC3A2 (solute carrier family 3 member 2)
- SLC7A11 (solute carrier family 7 member 11)
- SLC7A5 (solute carrier family 7 member 5)
- SOX2 (SRY-box transcription factor 2)
- SPINK5 (serine peptidase inhibitor Kazal type 5)
- STAT3 (signal transducer and activator of transcription 3)
- TNFRSF10A (TNF receptor superfamily member 10a)
- TNFRSF10B (TNF receptor superfamily member 10b)
- TP53 (tumor protein p53)
- WRAP53 (WD repeat containing antisense to TP53)
- XPC (XPC complex subunit, DNA damage recognition and repair factor)

Disease: head and neck cancer
An organ system cancer that arises in the head or neck region. This region includes the nasal cavity, sinuses, lips, mouth, salivary glands, throat, or larynx.
Identifier: DOID:11934
Synonyms: cancer of head and neck; head/neck neoplasm; head and neck malignant neoplasia; head and neck neoplasm; head and neck tumours; tumor of head and neck
Parent terms: is a organ system cancer; is a Head and Neck Neoplasms
Child terms with annotated genes: head and neck carcinoma (67)
